microRNA set: RP11-169K16.9
Species: Homo sapiens
Database: miEAA, NPInter precursor

microRNAs (3):
- hsa-mir-150
- hsa-mir-191
- hsa-mir-29c
